Organism: Caenorhabditis elegans
Source: Gene Ontology annotations
Aspect: biological process
Evidence codes: IBA biological aspect of ancestor; IEA electronic annotation; IGI genetic interaction; IMP mutant phenotype; ISS sequence or structural similarity

Genes annotated directly (16):
- tut-1 (Cytoplasmic tRNA 2-thiolation protein 1): involved in, IGI with elpc-1 PMID:19593383; IMP PMID:19593383
- rps-20 (Small ribosomal subunit protein uS10): involved in, IEA; ISS PMID:9851916
- nars-1 (Asparagine--tRNA ligase, cytoplasmic): involved in, IMP PMID:23076791; IEA
- lars-1 (Leucine--tRNA ligase): involved in, IMP PMID:23076791; IEA
- sars-1 (putative serine--tRNA ligase, cytoplasmic): involved in, IMP PMID:23076791
- utp-11 (putative U3 small nucleolar RNA-associated protein 11): involved in, ISS
- eif-2beta: involved in, IMP PMID:23076791
- mrpl-41 (Large ribosomal subunit protein mL41): involved in, ISS; IBA
- F57B9.3 (RNA helicase): involved in, IMP PMID:23076791
- mrpl-51 (Large ribosomal subunit protein mL51): involved in, ISS; IBA
- elpc-1 (Elongator complex protein 1): involved in, IGI with tut-1 PMID:19593383; IMP PMID:19593383
- eif-3.F: involved in, IMP PMID:23076791
- elpc-3 (Elongator complex protein 3): involved in, IMP PMID:19593383
- C37C3.2: involved in, IMP PMID:23076791
- hars-1 (Histidine--tRNA ligase): involved in, IMP PMID:23076791
- rars-1 (putative arginine--tRNA ligase, cytoplasmic): involved in, IMP PMID:23076791; IBA; IEA

Genes annotated directly: involved in, IEA (115):
- rpl-18A (Large ribosomal subunit protein eL20)
- W01H2.4 (ncRNA)
- rpl-32 (60S ribosomal protein L32)
- rpl-35A (Large ribosomal subunit protein eL33)
- mrps-14 (Small ribosomal subunit protein uS14m)
- mrpl-13 (Ribosomal protein L13)
- rps-16 (Small ribosomal subunit protein uS9)
- rpl-36A (Large ribosomal subunit protein eL42)
- F52H3.10 (ncRNA)
- mrps-30 (Mitochondrial Ribosomal Protein, Small)
- rpl-38 (Large ribosomal subunit protein eL38)
- mrps-2 (Small ribosomal subunit protein uS2m)
- rpl-26 (Large ribosomal subunit protein uL24)
- rps-15 (Small ribosomal subunit protein uS19)
- mrpl-17 (Large ribosomal subunit protein bL17m)
- rpl-23A.1 (Large ribosomal subunit protein uL23A)
- F53B6.t1 (tRNA-Lys)
- rpl-37A (Large ribosomal subunit protein eL43)
- rpl-22 (Large ribosomal subunit protein eL22)
- rpl-28 (Large ribosomal subunit protein eL28)
- rps-28 (Small ribosomal subunit protein eS28)
- mrpl-37 (Large ribosomal subunit protein mL37)
- cpb-2 (Cytoplasmic polyadenylation element-binding protein 2)
- rpl-41.1 (60S ribosomal protein L41)
- rps-9 (Small ribosomal subunit protein uS4)
- F23F12.15 (ncRNA)
- rpl-36 (Large ribosomal subunit protein eL36)
- mrpl-4 (Large ribosomal subunit protein uL4m)
- mrps-6 (Small ribosomal subunit protein bS6m)
- mrps-18.C (28S ribosomal protein S18c, mitochondrial)
- mrps-16 (Small ribosomal subunit protein bS16m)
- DY3.t2 (tRNA)
- rpl-18 (Large ribosomal subunit protein eL18)
- rpl-37.1 (Ribosomal protein L37)
- rpl-27A (Large ribosomal subunit protein uL15)
- rps-27A (Ubiquitin-like protein 1)
- mrrf-1 (Ribosome-recycling factor, mitochondrial)
- rps-21 (Small ribosomal subunit protein eS21)
- C31E10.t1 (tRNA-Gly)
- rars-2 (putative arginine--tRNA ligase, mitochondrial)
- rps-8 (Small ribosomal subunit protein eS8)
- rpl-14 (Large ribosomal subunit protein eL14)
- B0334.18 (ncRNA)
- mrpl-9 (Large ribosomal subunit protein bL9m)
- rps-7 (Small ribosomal subunit protein eS7)
- mrps-18A (28S ribosomal protein S18a, mitochondrial)
- rpl-21 (Large ribosomal subunit protein eL21)
- mrps-23 (Small ribosomal subunit protein mS23)
- rplp-1 (Large ribosomal subunit protein P1)
- rpl-5 (Large ribosomal subunit protein uL18)
- rpl-6 (Large ribosomal subunit protein eL6)
- cpb-3 (Cytoplasmic polyadenylation element-binding protein 3)
- mrpl-23 (Large ribosomal subunit protein uL23m)
- rps-12 (Small ribosomal subunit protein eS12)
- R148.t1 (tRNA-Tyr)
- eif-1.A
- Y54G11A.17 (L51_S25_CI-B8 domain-containing protein)
- rpl-41.2 (60S ribosomal protein L41)
- rpl-27 (Large ribosomal subunit protein eL27)
- rps-11 (Small ribosomal subunit protein uS17)
- mrpl-35 (Large ribosomal subunit protein bL35m)
- mrpl-19 (Large ribosomal subunit protein bL19m)
- rps-17 (Small ribosomal subunit protein eS17)
- rpl-13 (Large ribosomal subunit protein eL13)
- rps-26 (Small ribosomal subunit protein eS26)
- mtrf-1L (Peptide chain release factor 1;putative peptide chain release factor 1, mitochondrial)
- rpl-23A.2 (Large ribosomal subunit protein uL23B)
- rps-13 (Small ribosomal subunit protein uS15)
- rpsa-1 (Small ribosomal subunit protein uS2)
- rpl-35 (Large ribosomal subunit protein uL29)
- mrpl-32 (Large ribosomal subunit protein bL32m)
- abce-1 (ABC transporter, class E)
- rps-3 (Small ribosomal subunit protein uS3)
- mrps-9 (Small ribosomal subunit protein uS9m)
- cpb-1 (Cytoplasmic polyadenylation element-binding protein 1)
- rps-6 (Small ribosomal subunit protein eS6)
- rpl-29 (60S ribosomal protein L29)
- F08F1.t3 (tRNA-Leu)
- cars-1 (Cysteine--tRNA ligase, cytoplasmic)
- rpl-13A (Large ribosomal subunit protein uL13)
- rpl-4 (Large ribosomal subunit protein uL4)
- T05C7.t1 (tRNA-Met)
- mrpl-20 (Mitochondrial Ribosomal Protein, Large)
- rps-18 (Small ribosomal subunit protein uS13)
- mrpl-16 (Large ribosomal subunit protein uL16m)
- mrps-18C (Large ribosomal subunit protein uL3m)
- fau-1 (Ubiquitin-like domain-containing protein)
- mrpl-47 (Large ribosomal subunit protein uL29m)
- rpl-39 (Large ribosomal subunit protein eL39)
- metl-17 (Methyltransferase-like protein 17, mitochondrial)
- rps-15A (Ribosomal Protein, Small subunit)
- mrpl-18 (Large ribosomal subunit protein uL18m)
- mrps-21 (Mitochondrial Ribosomal Protein, Small)
- ears-1 (glutamate--tRNA ligase)
- rps-24 (Small ribosomal subunit protein eS24)
- rpl-10a (Large ribosomal subunit protein uL1)
- M163.t1 (tRNA-Lys)
- rpl-31 (Large ribosomal subunit protein eL31)
- rpl-9 (Large ribosomal subunit protein uL6)
- rpl-15 (Large ribosomal subunit protein eL15)
- mrpl-2 (Large ribosomal subunit protein uL2 C-terminal domain-containing protein;Ribosomal_L2_C domain-containing protein)
- rps-29 (Small ribosomal subunit protein uS14)
- rpl-37.2 (Large ribosomal subunit protein eL37)
- rps-19 (Small ribosomal subunit protein eS19)
- mrpl-15 (Large ribosomal subunit protein uL15m)
- qars-1 (glutamine--tRNA ligase;putative glutamine--tRNA ligase)
- rpl-34 (Large ribosomal subunit protein eL34)
- ubq-2 (Ubiquitin)
- rpl-8 (Large ribosomal subunit protein uL2)
- mrpl-36 (Ribosomal protein)
- mrpl-49 (Large ribosomal subunit protein mL49)
- rpl-17 (Large ribosomal subunit protein uL22)
- rpl-19 (Large ribosomal subunit protein eL19)
- Y41D4A.6 (Amidase domain-containing protein;Glutamyl-tRNA(Gln) amidotransferase subunit A, mitochondrial)
- rpl-23 (Large ribosomal subunit protein uL14)

Genes annotated directly: involved in, IBA (7):
eef-1A.1, eef-1A.2, erfa-3, hbs-1, mrpl-10, mrpl-55, ZK973.1

Genes annotated directly: involved in, IEA; IBA (21):
mrpl-11, mrpl-12, mrpl-22, mrpl-24, mrpl-30, mrps-11, mrps-12, mrps-5, mrps-7, rpl-10L, rpl-11.1, rpl-11.2, rpl-12, rpl-3, rps-14, rps-2, rps-23, rps-27, rps-3A, rps-4, rps-5

Further genes annotated to more specific terms (119):
eif-1, rplp-2.2, fars-1, mrps-15, Y53G8AR.5, eif-2D, gars-1, efsc-1, eif-2Bdelta, F46B6.6, iars-1, cgp-1, mrpl-58, eif-2Bepsilon, kars-1, aars-1, iff-2, fars-3, K03B4.1, yars-1, dars-2, egl-45, aars-2, eif-3.K, let-630,
ears-2, mrps-25, eif-2Bgamma, C13F10.5, mrpl-48, rps-10, C11D2.7, Y47D3A.21, sars-2, eif-3.G, vars-1, mrpl-44, ife-3, yars-2, rplp-2.1, Y54E10A.6, pars-2, iff-1, ife-4, mrps-34, znf-598, ifg-1, inf-1, ife-2, eif-6,
rpl-24, mrps-24, eef-1B.1, mrps-18B, gfm-1, eif-2Balpha, C39B5.6, mars-2, T28D6.6, mxt-1, trip-4, lars-2, secs-1, Y54E10A.11, iars-2, eif-2Bbeta, erfa-1, glp-4, mars-1, mrpl-34, cif-1, ZC443.3, C02F5.3, mrpl-21, Y66D12A.7,
eef-1B.2, eef-2, prx-10, mrps-17, dars-1, mrps-28, wars-1, eif-3.C, eif-3.H, Y95D11A.1, rplp-0, T23B5.4, eif-3.E, eif-3.J, mrps-35, R74.7, eif-2A, eif-3.L, ife-5, eif-2alpha, C24D10.6, ife-1, Y119D3B.14, F27D4.4, iffb-1,
slfl-5, eif-3.D, rack-1, eif-3.I, nars-2, eif-3.B, tars-1, eif-2gamma, eef-1G, pars-1, fars-2, tsfm-1, pelo-1, tufm-2, Y82E9BR.18, T07A9.14, C03H5.5, Y92H12BL.1, ZK856.11

GO term: translation
The cellular metabolic process in which a protein is formed, using the sequence of a mature mRNA or circRNA molecule to specify the sequence of amino acids in a polypeptide chain. Translation is mediated by the ribosome, and begins with the formation of a ternary complex between aminoacylated initiator methionine tRNA, GTP, and initiation factor 2, which subsequently associates with the small subunit of the ribosome and an mRNA or circRNA. Translation ends with the release of a polypeptide chain from the ribosome.
Identifier: GO:0006412
Synonyms: protein translation
Parent terms: is a macromolecule biosynthetic process; is a protein metabolic process; part of protein biosynthetic process
Child terms with annotated genes: cytoplasmic translation (70); translational initiation (44); translational elongation (28); translational termination (7); tRNA aminoacylation for protein translation (37); mitochondrial translation (51); maintenance of translational fidelity (2)
